microRNA set: reactive oxygen species biosynthetic process
Species: Homo sapiens
Database: miEAA, miRPathDB GO Biological process mature

microRNAs (12):
hsa-miR-101-3p, hsa-miR-125a-5p, hsa-miR-143-3p, hsa-miR-146a-5p, hsa-miR-199a-5p, hsa-miR-206, hsa-miR-21-5p, hsa-miR-221-3p, hsa-miR-23a-3p, hsa-miR-582-5p, hsa-miR-625-3p, hsa-miR-9-5p
